Organism: Homo sapiens
Source: Enrichr library DisGeNET
Set type: genes associated with a disease
Resource: https://www.disgenet.org

Genes (10):
DSC2 DSG2 DSP JUP LMNA PKP2 RYR2 SCN5A TGFB3 TMEM43

Gene list: Right ventricular cardiomyopathy
